GO term: immunoglobulin binding
Species: Sus scrofa
Database: Gene Ontology annotations
Description: Binding to an immunoglobulin.
Identifier: GO:0019865
Parent terms: is a protein-containing complex binding
Child terms with annotated genes: IgM binding (2); IgA binding (2); IgE binding (3); IgG binding (5)
Aspect: molecular function
Evidence codes: IEA electronic annotation; ISS sequence or structural similarity

Genes annotated directly (3):
- MS4A1 (membrane spanning 4-domains A1): enables, IEA
- HRG (histidine rich glycoprotein): enables, IEA
- VWF (von Willebrand factor): enables, IEA; ISS

Further genes annotated to more specific terms (9):
C1QA, FCER1G, FCER1A, UMOD, MS4A2, JCHAIN, C1QC, AMBP, LOC110260307
